Organism: Homo sapiens
Source: Enrichr library COVID-19 Related Gene Sets 2021
Set type: gene sets from coronavirus studies: infection signatures, host interactors and screen hits
Resource: https://maayanlab.cloud/covid19/

Genes (440):
ABCB1, ABI3BP, ADAMTS6, ADGRL4, AEBP2, AHI1, AKAP12, AKAP6, AKT3, ANGPTL2, ANKRD26, ANKRD46, ANKRD50, ANO3, AOC3, ARHGAP29, ARHGAP42, ARHGAP5, ARID4A, ARID4B, ARL5A, ARL5B, ARL6, ASAP2, ASPA,
ASPM, ASPN, ATL2, ATP2B4, BCAS3, BDH2, BEND7, BICC1, BMI1, BMPER, BNIP2, BNIP3L, BPGM, BTBD7, C1QTNF7, CA12, CACNA1C, CACNA1D, CACNA2D1, CACNB2, CALCRL, CALD1, CAMSAP2, CASP8AP2, CCDC169,
CCDC186, CCDC82, CCND2, CCNT1, CCSER2, CDC73, CDH6, CDK14, CDK17, CEP85L, CEP97, CHL1, CHN1, CHORDC1, CHRM2, CLDN12, CLIC4, CLK4, COXFA4L2, CPEB3, CPSF6, CREB1, CREBRF, CROT, CUL3,
CUL4B, DCHS2, DCUN1D1, DCUN1D5, DDR2, DGKH, DHX36, DIAPH2, DIXDC1, DLC1, DNAJB14, DNAJB4, DNAJC24, DOCK4, DPY19L4, DRD1, DST, DTWD1, DUSP19, DZIP3, EDEM3, EDN1, EDNRA, EGFLAM, EHBP1,
EIF1AX, EIF5A2, ELK3, ENPP2, EPHA5, ETV1, EVI5, EXOC2, FAM133B, FAM13C, FAM162B, FAT3, FAT4, FBXL3, FBXO30, FBXO32, FBXO8, FGD6, FGF12, FGF7, FKBP14, FLRT3, FLT1, FOXF2, FOXN2,
FOXO1, FREM1, FRMD3, FRMD6, FSD1L, FYTTD1, G2E3, GABRA2, GALNT13, GDA, GFRA1, GJC1, GOLT1B, GPC4, GPC6, GTF2A1, GUCY1A2, GULP1, HACD4, HCFC2, HDX, HECTD2, HECW2, HFM1, HGF,
HHIP, HINT3, HIVEP2, HMCN1, HOXA3, HOXA4, HS2ST1, HYCC1, ICE2, IMPA1, ING3, ITGA1, ITGA8, JMY, KANSL1L, KATNAL1, KATNBL1, KBTBD3, KCNJ3, KCNT2, KDM6A, KLF10, KLF11, KLF3, KLF7,
KLHL11, KLHL15, KLHL24, KRAS, LAMA2, LAMA4, LAMB1, LDB2, LEMD3, LEPR, LEPROTL1, LGR4, LGR5, LHFPL2, LIMCH1, LIX1, LPAR6, LRCH2, LRCH3, LRP12, LRP6, LRRC40, LRRC58, LRRCC1, LSAMP,
LTN1, MACF1, MAGI3, MAMDC2, MANEA, MAP2, MARVELD2, MAST4, MED14, MIB1, MICU3, MIER1, MMD, MMP16, MTMR6, MTMR9, MTURN, MTUS1, MYEF2, MYO6, MYSM1, MZT1, NADK2, NCKAP1, NCKAP5,
NDNF, NEBL, NEDD4, NEK1, NEK7, NFAT5, NHLRC2, NKD1, NOX4, NPNT, NPR3, NR1D2, NR2F2, NR3C1, NREP, NRP1, NTRK2, NTRK3, NUCKS1, OCLN, ODF2L, OGN, OLFML2A, OPCML, OPHN1,
PABPC5, PALLD, PAPOLG, PAWR, PCDH17, PCDH18, PCDH9, PCMTD1, PCYT1B, PDE4B, PDE4D, PDE5A, PDGFRA, PDK4, PDS5B, PDZRN4, PEG3, PGAP1, PHC3, PHEX, PHF14, PHIP, PHLDB2, PIK3CA, PKD2,
PKN2, PLD5, PLEKHA3, PLEKHH2, PLXDC2, PLXNC1, POT1, PPIG, PPIL4, PPM1E, PPP1CB, PRELP, PREPL, PRICKLE2, PRKAA1, PRKAB2, PRKG1, PROX1, PRTG, PSD3, PTBP2, PTGFR, PTP4A1, PTPRB, PTPRD,
PTPRK, PYGO1, QRFPR, QSER1, RAB18, RAB33B, RAD1, RAPH1, RASSF9, RB1, RECK, RIF1, RIMKLB, RIN2, RIOK3, RNF11, RNF138, RNF152, ROBO2, ROCK2, RORA, RPA4, RPS6KA3, RPS6KA6, SAV1,
SBF2, SCAI, SCAMP1, SEC24B, SEMA6A, SENP7, SGCB, SGCD, SGIP1, SH3D19, SIAH1, SKIL, SLC25A16, SLC25A30, SLC25A36, SLC2A12, SLC30A1, SLC7A2, SLC8A1, SLIT2, SMAD4, SMAD5, SMARCAD1, SMURF2, SNX16,
SP4, SPECC1L, SPOPL, SPRED1, SPRY1, SRPX, STARD9, STON1, SULT1E1, SV2C, SVEP1, SYDE2, SYNPO2, TBC1D12, TBC1D15, TBC1D32, TCAF1, TCP11L2, TENM1, TEX14, TGFBR3, THAP1, THBD, THBS1, THRB,
TIGD1, TMEM106B, TMEM200A, TMEM215, TMEM26, TMEM47, TMOD2, TMPO, TMTC3, TNFRSF19, TRAM1, TRIM23, TRIM33, TRIM59, TRPC1, TRPC3, TRPC4, TSNAX, TTLL7, TTPA, TWSG1, TXNIP, UBE2B, UBE2D1, UBE2K,
UBE2V2, UBL3, UBXN7, UGCG, UGDH, UGGT2, UGT8, USP44, USP9X, UTRN, VGLL3, VTN, WASF3, WNT2, YPEL1, YTHDC1, ZBTB10, ZBTB20, ZBTB8A, ZC2HC1A, ZC3H13, ZDHHC17, ZDHHC2, ZEB1, ZFP37,
ZFX, ZMYM6, ZNF248, ZNF280C, ZNF280D, ZNF281, ZNF292, ZNF326, ZNF383, ZNF385D, ZNF484, ZNF568, ZNF569, ZNF644, ZNF706

Gene set: Top 500 down genes for SARS-CoV-2 infection Day 7 in ferret right caudal lung from GSE160824
Study: GSE160824
